Compound: WAY-312237
Species: Homo sapiens
Database: Probes & Drugs

Targets (6):
- AMPC: biochemical pActivity 5.35
- CYP2C19 (cytochrome P450 family 2 subfamily C member 19): biochemical pActivity 4.75
- CYP2C9 (cytochrome P450 family 2 subfamily C member 9): biochemical pActivity 5.2
- CYP2D6 (cytochrome P450 family 2 subfamily D member 6 (gene/pseudogene)): biochemical pActivity 4.9
- CYP3A4 (cytochrome P450 family 3 subfamily A member 4): biochemical pActivity 5.5
- IMPA1 (inositol monophosphatase 1): biochemical pActivity 4.5
